Organism: Mus musculus
Source: Mouse Genome Informatics, Mammalian Phenotype annotations of single-gene genotypes

Genes whose perturbation gives this phenotype (4):
- Il2rg (interleukin 2 receptor, gamma chain): Il2rg<tm1Sug>/Il2rg<tm1Sug> PMID:12069389
- Il11ra1 (interleukin 11 receptor subunit alpha 1): Il11ra1<tm1Wehi>/Il11ra1<tm1Wehi> PMID:9500603
- Tyrobp (TYRO protein tyrosine kinase binding protein): Tyrobp<tm1.1Viv>/Tyrobp<tm1.1Viv> PMID:15878887
- Hcst (hematopoietic cell signal transducer): Hcst<tm1.1Cln>/Hcst<tm1.1Cln> PMID:15878887

Phenotype: abnormal decidua basalis morphology
any structural anomaly of the area of uterine endometrium found between the implanted chorionic vesicle and the myometrium; with continued growth of the embryo, the decidua basalis becomes incorporated into the maternal component of the definitive placenta
Identifier: MP:0012529
Synonyms: abnormal basal decidua morphology; abnormal decidua placentalis morphology; abnormal decidua serotina morphology
Parent terms: is a abnormal maternal decidual layer morphology
